# negative regulation of metaphase/anaphase transition of meiotic cell cycle

Organism: Bos taurus
Source: Gene Ontology annotations
Aspect: biological process
Evidence codes: IEA electronic annotation

Any process that stops, prevents or reduces the frequency, rate or extent of metaphase/anaphase transition of meiotic cell cycle.

Genes annotated directly (1):
- MOS (MOS proto-oncogene, serine/threonine kinase): involved in, IEA

Further genes annotated to more specific terms (1):
- TTK (TTK protein kinase)

Identifier: GO:1902103
Synonyms: down regulation of meiotic metaphase/anaphase transition; down regulation of metaphase/anaphase transition of meiotic cell cycle; down-regulation of meiotic metaphase/anaphase transition; down-regulation of metaphase/anaphase transition of meiotic cell cycle; downregulation of meiotic metaphase/anaphase transition; downregulation of metaphase/anaphase transition of meiotic cell cycle
Parent terms: is a negative regulation of meiotic cell cycle phase transition; is a negative regulation of metaphase/anaphase transition of cell cycle; is a regulation of metaphase/anaphase transition of meiotic cell cycle; is a negative regulation of meiotic chromosome separation
Regulates: negatively regulates metaphase/anaphase transition of meiotic cell cycle
Child terms with annotated genes: meiotic spindle checkpoint signaling (1)
